Phenotype: 2-4 toe syndactyly
Species: Homo sapiens
Database: Human Phenotype Ontology gene annotations
Description: Syndactyly with fusion of toes two to four.
Identifier: HP:0010714
Synonyms: Syndactyly of toes 2, 3 and 4; Syndactyly toes 2-4; Webbed 2nd-4th toes
Parent terms: is a Toe syndactyly

Genes with this phenotype in their diseases (5):
- CKAP2L (cytoskeleton associated protein 2L): Filippi syndrome (OMIM:272440)
- IFT43 (intraflagellar transport 43): cranioectodermal dysplasia 3 (OMIM:614099, 1/2)
- KDM6B (lysine demethylase 6B): neurodevelopmental disorder with coarse facies and mild distal skeletal abnormalities (OMIM:618505, 1/1)
- LEF1 (lymphoid enhancer binding factor 1): Ectodermal dysplasia 17 with or without limb malformations (OMIM:621224, 1/1)
- PIK3CA (phosphatidylinositol-4,5-bisphosphate 3-kinase catalytic subunit alpha): Hemihyperplasia-multiple lipomatosis syndrome (ORPHA:276280, occasional)
